Hepatic Insufficiency
Homo sapiens, Harmonizome dataset DisGeNET Gene-Phenotype Associations

Link: https://www.disgenet.org/browser/0/1/0/C1306571
Set type: phenotype
Association: gene-phenotype associations curated from genetic association studies
Measurement: genetic association by data aggregation from genome-wide association and other genetic association studies

Genes (13):
- ALB (albumin)
- CYGB (cytoglobin)
- FGF19 (fibroblast growth factor 19)
- FLT1 (fms related receptor tyrosine kinase 1)
- KEAP1 (kelch like ECH associated protein 1)
- MAPK14 (mitogen-activated protein kinase 14)
- NFE2L2 (NFE2 like bZIP transcription factor 2)
- NOS2 (nitric oxide synthase 2)
- NOS3 (nitric oxide synthase 3)
- RELA (RELA proto-oncogene, NF-kB subunit)
- TGFB1 (transforming growth factor beta 1)
- VEGFA (vascular endothelial growth factor A)
- WT1 (WT1 transcription factor)
